Organism: Mus musculus
Source: Alliance of Genome Resources curated wild-type expression
Aspect: anatomical structure

Genes expressed here (9):
- Pdx1 (pancreatic and duodenal homeobox 1): (TS20, RNA in situ) PMID:11748146
- Gdnf (glial cell line derived neurotrophic factor): (TS23, RNA in situ) PMID:21267068
- Atp1b1 (ATPase, Na+/K+ transporting, beta 1 polypeptide): (TS23, RNA in situ) PMID:21267068
- Gpx7 (glutathione peroxidase 7): (TS23, RNA in situ) PMID:21267068
- Smad3 (SMAD family member 3): (TS20, RNA in situ) PMID:11231077
- Sema4g (sema domain, immunoglobulin domain (Ig), transmembrane domain (TM) and short cytoplasmic domain, (semaphorin) 4G): (TS20, RNA in situ) PMID:10495281; (TS22, RNA in situ) PMID:10495281
- Appl2 (adaptor protein, phosphotyrosine interaction, PH domain and leucine zipper containing 2): (TS23, RNA in situ) PMID:21267068
- Spry2 (sprouty RTK signaling antagonist 2): (TS23, RNA in situ) PMID:11960706
- Foxa2 (forkhead box A2): (TS19, RNA in situ) PMID:11748146

Structure: duodenum rostral part epithelium
Identifier: EMAPA:17181
Parent terms: is a foregut epithelium; part of duodenum rostral part; part of duodenum epithelium; part of duodenum rostral part mucosa
